Organism: Danio rerio
Source: Gene Ontology annotations
Aspect: biological process
Evidence codes: IBA biological aspect of ancestor; IMP mutant phenotype; ISS sequence or structural similarity

Genes annotated directly (6):
- si:dkey-29h14.10 (si:dkey-29h14.10): involved in, IBA
- batf (basic leucine zipper ATF-like transcription factor): involved in, ISS
- e2f7 (E2F transcription factor 7): involved in, ISS
- tp53 (tumor protein p53): acts upstream of or within, IMP PMID:15630097
- rps6kal (ribosomal protein S6 kinase a, like): involved in, IBA
- usp10 (ubiquitin specific peptidase 10): involved in, IBA

GO term: DNA damage response, signal transduction by p53 class mediator
A cascade of processes induced by the cell cycle regulator phosphoprotein p53, or an equivalent protein, in response to the detection of DNA damage.
Identifier: GO:0030330
Parent terms: is a signal transduction in response to DNA damage; is a signal transduction by p53 class mediator
